microRNA set: calcium ion sensor activity (GO:0061891)
Species: Mus musculus
Database: miEAA, GO Annotations indirect mature

microRNAs (8):
- mmu-miR-34a-5p
- mmu-miR-7b-5p
- mmu-miR-34b-5p
- mmu-miR-24-3p
- mmu-miR-301b-3p
- mmu-miR-17-5p
- mmu-miR-324-3p
- mmu-miR-19b-3p
